Organism: Drosophila melanogaster
Source: Alliance of Genome Resources curated wild-type expression

Genes expressed here (3):
- CG44774 (uncharacterized protein): (adult stage, in situ reporter) PMID:16802334; (adult stage, in situ reporter)
- Tlk (Tousled-like kinase): (adult stage, in situ reporter) PMID:26762251; (adult stage, in situ reporter) PMID:16802334; 1 more
- VGlut (Vesicular glutamate transporter): (adult stage, in situ reporter) PMID:21573163

Structure: lobula columnar neuron LC4
Lobula columnar neuron whose cell body is in an extended region of the lateral cell body rind (Wu et al., 2016). It has its main dendritic arbors in lobula layers 2 and 4 (Wu et al., 2016; Tanaka and Clark, 2022). Its arbors span approximately 40 optic columns, overlapping with other LC4 cells (Wu et al., 2016). It projects to an optic glomerulus in the PVLP that is medial to the one from LC12 and ventral to LPLC2 and LPLC1 (Wu et al., 2016). There are an estimated 66 neurons of this type (Wu et al., 2016). It has been reported as being both glutamatergic (Raghu and Borst, 2011) and cholinergic (Davis et al., 2020).
Identifier: FBbt:00003874
Synonyms: ColA; LC04; LC4; lobula columnar neuron Lcn4; lobular columnar neuron Lcn4
Parent terms: is a lobula columnar neuron; is a secondary neuron; is a adult cholinergic neuron; is a adult glutamatergic neuron; is a optic lobe wide-field columnar neuron
